# SNU16

Organism: Homo sapiens
Source: Harmonizome dataset CCLE Cell Line Gene CNV Profiles
Set type: cell line
Association: gene-cell line associations by copy number variation of gene across cell lines
Measurement: copy number variation by microarray

High copy number (211):
SLC1A2, WDR11-DT, WDR11, PLPP4, FGFR2, ATE1, APIP, CD44, RGPD4-DT, WASF2, CDC42, MPP7, MIR1343, GALNT11, GALNTL5, ZNF37A, PDHX, PTPRN2, LOC100507205, HBS1L, MIR1206, LRATD2, SUGCT, GALNT3, OR4F17,
MIR1205, CASC8, CCZ1B, MIR1204, KMT2C, POU5F1B, PVT1, CHD9, LRRC4C, RPRD1A, C11orf96, ACCSL, KRT6C, NME7, GALC, ACCS, EXT2, RAG1, RAG2, TRAF6, IFTAP, COMMD9, PRR5L, LINC01002, KRTAP9-8,
MYC, KRTAP9-3, MIR3973, LDLRAD3, DLG1, OR4K14, OR4K15, DPY19L2P2, ARHGEF35, WWOX, COL4A5, FJX1, TRIM44, PAMR1, ADORA3, PPP1CB, SPDYA, SNORD53, EML5, SMR3A, STRC, LOC100133091, FAM185A, WDR43, SNTB2,
ZNF716, UTP4, MIR140, VPS4A, PDF, NIP7, TMED6, COG8, TERF2, CYB5B, TMEM208, FBXL9P, C16orf86, ENKD1, GFOD2, ZFP90, ARHGEF5, DPEP2, DDX28, SLC12A4, DPEP3, CTRL, MIR1538, CDH3, FAM30A,
WWP2, NOL3, HSF4, EXOC3L1, MATCAP1, FBXL8, MIR328, ELMO3, E2F4, TRADD, B3GNT9, CES4A, PHAF1, CES2, CHTF8, HAS3, NQO1, NOB1, CES3, CA7, PDP2, CIAO2B, RRAD, CDH16, CATSPER2,
AGRP, RIPOR1, ACD, PARD6A, CARMIL2, TANGO6, CTCF, NFAT5, CDH1, DUS2, THAP11, EDC4, NUTF2, NRN1L, PSKH1, LCAT, PSMB10, CENPT, TSNAXIP1, SLC7A6OS, PLA2G15, SLC7A6, SMPD3, NFATC3, PRMT7,
ESRP2, CBFB, KIAA1217, SLC9A5, FHOD1, PLEKHG4, SCAPER, LCE1E, NAE1, MTMR3, CDH5, LINC00920, HSD11B2, RANBP10, ADAM6, TK2, CMTM2, CMTM3, CKLF, CKLF-CMTM1, CMTM1, BEAN1, KCTD19, CKMT1A, TPPP3,
ZDHHC1, ATP6V0D1, CLEC18A, TERB1, LRRC36, DYNLRB2, KRT33B, FBXO48, PIK3CA, CMTM4, DYNC1LI2, THRB, SYTL5, MIR558, XKR6, SYCE1L, EIF4B, GUSBP15, ALPL, CYP4F12, SLC9A1, LHFPL3, RAP1GAP, MIR1972-1, MIR1972-2,
GABARAPL2, ADAT1, TMEM170A, CHST6, ECE1, LOC100506801, MIR4719, USP48, RPA2, TERF2IP, KARS1

Low copy number (696):
GOLGA6L7, MIR3182, CTC1, PDCD6IPP2, KLRC1, PREX2, KCNQ3, LOC642846, MYH13, LINC00324, MRPS21, MOCS1, GPR176, SLC4A4, CPLX1, NOVA1, SHC3, MZT2A, MIR4784, LINC01555, ITM2C, IQSEC3, TPO, PDK3, ADGRL4,
STK32B, DZIP1L, IFNA16, TPTE2P1, CCNE1, PLD1, ADAMTS16, MIR5009, ALOX5, FRYL, SLC10A4, CLEC6A, DYRK2, CLEC4E, CLEC4D, GPSM1, DKFZP434A062, LINC00971, XYLT1, MAGEA12, AICDA, MFAP5, IFNA17, IFNA4, TLR5,
M6PR, PHC1, CAND1, QSOX2, LHX3, STOX1, DAAM2, DCLK1, IFNA5, EDAR, CSAG1, FBXO40, RIMKLB, KLHL9, LLPH, HELB, RPSAP52, TMBIM4, IFNA21, IFNA6, IFNA2, IFNA13, HACD4, ZAR1, GLDC,
WDR37, KCNB2, A2ML1, SH3PXD2A, IFNB1, IRAK3, IFNW1, IFNA14, SLC39A11, TBC1D30, LINC02389, KLRG1, DOP1B, MYO16, FOXJ2, C3AR1, POU5F1P3, CLEC4A, NECAP1, ITPRIP, MSRB3, HMGA2, LOC574538, LINC01239, MIRLET7I,
LINC01465, MON2, TBK1, XPOT, MIR548C, MIR548Z, GNS, FAHD2B, WIF1, RXYLT1, IFNG, IL26, IL22, SAXO6, AVPR1A, IFNA8, IFNA1, CHST11, ACYP2, CALHM1, NALF1, MB21D2, LEMD3, C12orf56, MIR31,
NPHP1, IFNE, KICS2, BEST3, CNOT2, KCNMB4, PTPRB, MIR331, MIR3685, STARD13, CH25H, PTER, ZFC3H1, THAP2, IFNA22P, RGS7, SEMA5B, FAABTP, MRS2P2, TBC1D15, RASSF3, RAB21, DPY19L2, ABCB11, MIR548AN,
LINC00987, PZP2P, PZP, A2M-AS1, MAGEA6, IRAK2, TSPAN8, LINC00612, PPM1H, CLEC2D, ERCC2, MAP2K3, CACNA1C-IT3, CACNA1C-AS4, CLEC1A, CLEC7A, KLRF2, KLRF1, CLEC2B, CLEC12A, CLEC12B, CLEC9A, CLEC2A, PTPRR, CD69,
TRHDE-AS1, METRNL, LOC374443, NR2C1, GNPTAB, DRAM1, SYCP3, METAP2, HAL, ELK3, PTPRG, CHD6, RAB3IP, DCP1B, C2CD2, LINC00940, KLRD1, GABARAPL1, KLRK1, KLRC4-KLRK1, LOC100507424, RHNO1, CACNA1C-AS1, TULP3, NRIP2,
LOC283440, FKBP4, ITFG2, SHISA3, A2M, SLIT3, ELAVL2, CLEC1B, CLECL1, WASHC3, FOXM1, PIP4K2A, SRGAP1, KLRB1, CALHM2, SPIC, USP44, LTA4H, CCDC38, VEZT, AMDHD1, CDK17, ARL1, NUP37, TRHDE,
SLC9A7P1, ARHGAP24, SPSB2, IFFO1, GAPDH, MRPL51, C12orf57, NCAPD2, ATN1, SCARNA10, VAMP1, MIR1251, TAPBPL, PTPN6, CD27-AS1, MIR141, CD27, MIR200C, MIR135A2, RPL13P5, DSTNP2, ENO2, SCARNA12, PHB2, MIR4303,
EMG1, NKAIN2, SLAIN2, ROBO1, SLC17A8, UTP20, MYBPC1, MIR3649, FBXL14, LRTM2, ATXN7L3B, GUF1, YIPF7, LGR5, NIPAL1, NANOGNB, NANOG, C1R, RBP5, C1RL, CD163, CLSTN3, C1RL-AS1, C1S, LPCAT3,
APOBEC1, GDF3, DPPA3, ING4, NFXL1, PTMS, LAG3, TMPO-AS1, LOC643770, ACRBP, PIANP, TPI1, LPAR5, CHD4, NOP2, SCARNA11, MLF2, LRRC23, PLEKHG6, TNFRSF1A, SCNN1A, SNORA53, PEX5, ACSM4, DEPDC4,
SCYL2, GAS2L3, COMMD8, CHPT1, SNRPF, NTN4, LINC00942, ADIPOR2, CD4, PDCD11, PARPBP, CLEC4C, OLR1, GNPDA2, RAD52, LOC100507377, CD163L1, PTTG2, CNGA1, ZNF384, TMPO, GPR162, P3H3, GNB3, LOC150776,
SLC25A3, USP5, CDCA3, BLTP3B, MARCHF1, UCHL1, CORIN, GPR39, NSUN7, CAPS2, GLIPR1L1, DCAF4L1, TMEM52B, SLC30A9, APAF1, PHOX2B, IKBIP, MIR4801, CARMIL1, GABRA4, INTS13, RFC2, PGM2, RELL1, GABRG1,
COPS7A, LTBR, ACTR6, KDM5A, EFHC2, CD9, ATP10D, KRR1, GLIPR1, KCNA5, PDS5A, LOC401127, DIP2A, KCNC2, GLIPR1L2, FAR2, ERGIC2, LIAS, UGDH, KCNA1, ZNF518B, TIGAR, TMEM33, BEND4, PARP11,
PRMT8, FGFR1OP2, ERC2, CHRNA9, RANGRF, ARHGEF15, SLC25A35, RPL26, RNF222, KRABD2, LOC100128288, MIR4802, GABRA2, ETFRF1, FGD6, COX7B2, MIR4302, RASSF8-AS1, SSPN, BHLHE41, SPDYE4, CCDC42, MIR1827, GOLGA2P5, CCDC77,
NEDD1, SH3GL2, DDX12P, GOLT1B, SLC6A13, TACC3, SLBP, TMEM129, FAM53A, SLC6A15, TSPAN19, ALX1, MELTF-AS1, MELTF, ASPNAT, NICOL1, ATP8A1, WDR19, CLSTN2, RPL9, USP17L18, USP17L10, USP17L15, USP17L6P, USP17L11,
USP17L13, USP17L12, USP17L9P, USP17L17, USP17L19, USP17L27, USP17L30, USP17L26, USP17L29, USP17L22, USP17L21, USP17L20, USP17L5, USP17L24, USP17L25, USP17L28, RFC1, CENPU, FGF23, RAD51AP1, FERRY3, NDUFA9, GALNT8, KCNA6, DYRK4,
FGF6, MFSD6L, MIR4699, MIR618, BBS10, MIR548I2, LOC344967, MIR617, MYF6, MYF5, SV2C, CRIPAK, TM7SF3, MED21, C12orf71, NDEL1, BCAS1, FLJ36777, GRPEL1, CFAP184, TADA2B, LOC100129931, TMED11P, RNF212, BLOC1S4,
MRFAP1L1, LOC93622, S100P, MRFAP1, KIAA0232, MIR4454, MKRN9P, BMAL2, NTS, IRAG2, RASSF9, LINC02909, LOC100130872, SPON2, ARAP2, SLC75A1, SH3BP2, SPX, LDHB, RECQL, KLF3-AS1, DRD5, MIR3138, OVCH1, ETNK1,
MIR943, C2CD5, PIK3R5, KLHL5, JAKMIP1, KLB, AKAP3, LOC650293, HMX1, WFS1, PIK3R6, SMIM14, UGDH-AS1, OSBPL8, RHOH, MYH10, PFAS, LOC100133461, GLIS3, MAN2B2, HTRA3, TRMT44, TXK, TMTC3, RLIG1,
CEP290, ZC3H11D, LOC728084, DNAI7, MIR4798, RASSF8, LINC00477, CFAP52, PPP2R2B, NOP14, NOP14-AS1, CMAS, PYROXD1, SMIM20, TLR6, MIR574, FAM114A1, KLF3, TLR10, MIR4800, MXD4, HAUS3, HTR2C, APBB2, NTF3,
WDR1, LRRIQ1, NELFA, SCARNA22, LOC285484, MIR1252, SMOC2, LETM1, NAP1L1, PHLDA1, LINC00955, CCDC59, CSRP2, ZDHHC17, CDKN2A-AS1, LIN7A, UVSSA, HGFAC, MAEA, IAPP, SPRYD3, STK38L, LRPAP1, TBC1D14, HTT-AS,
CTBP1-DT, HLA-DOB, GABRB1, ACOX3, MIR4274, KITLG, KCNJ8, POLN, SLC34A2, ADD1, TLR1, ANO4, RGS12, CRACR2A, CLNK, ANAPC4, WNT5B, SEPSECS, NWD2, FGFR3, TNIP2, MIR920, ACSS3, GRK4, GLP2R,
SLIT2-IT1, E2F7, TEAD4, DOK7, SLCO1A2, TSPAN9, TBC1D1, ABCC9, RBPJ, LINC01085, SEL1L3, FOCAD, N4BP2, SLC5A8, TMEM132D, ZCCHC4, PI4K2B, SEPSECS-DT, PNMA5, FAM193A, MIR4275, GPR78, PNMA3, OTOGL, PGCKA1,
MIR4756, NSD2, BCAR1, PPP1R12A, AFAP1-AS1, MIR218-1, FGFRL1, IDUA, SLC26A1, ANO2, MIR548D2, MIR548AA2, UBE2K, VWF, GRXCR1, PTPRQ, GYS2, HMGCS2, RNF4, METTL25, CPZ, SOD3, MIR573, GAK, TEX44,
TBC1D19, MSANTD1, RCVRN, CCKAR, DHRS7C, AFAP1, CFAP99, GSTT4, ADRA2C, CACNA2D4, LGI2, STIM2, ITPR2, HTT, SLC2A14, SLCO1C1, NR1H4, MIR378D1, OTOP1, TMEM128, ZBTB49, LYAR, ZFYVE28, ATG7, STX8,
B4GALNT3, LOC100505912, NINJ2, LRP5L, PSAPL1, TMTC1, RBM47, SH3TC1, NAALADL2, USP43, TMEM156, MSX1, FAM86EP, CLRN2, NAV3, MED28, SLCO1B7, LAP3, PCDH7, KRAS, DHX15
